Set: Laryngeal papillomatosis
Species: Homo sapiens
Database: Enrichr library Rare Diseases GeneRIF ARCHS4 Predictions
Set type: genes associated with a disease
Resource: https://www.ncbi.nlm.nih.gov/gene/about-generif

Genes (200):
ABCC1, ACTR2, ADAR, AHRR, ANAPC2, ANKRD33B, ANKRD52, ANXA6, AP1B1, AP5Z1, APH1A, ARHGEF2, ATF5, ATP13A1, ATXN2L, BAX, BLTP2, BRD2, CAD, CARM1, CARMIL2, CCAR2, CCDC71, CD19, CD40,
CD80, CH507-9B2.1, CHERP, CHPF2, CHTF8, CLUH, CMTR1, CNOT1, CNOT3, CPSF7, CSK, CYTH1, DDX54, DHX37, DHX38, DIDO1, DOCK2, DOT1L, DUSP2, DUSP5, EBI3, EEF2, EHD1, EHD4, EIF3B,
EIF4G1, EIF4H, EIF5A, ELF4, EPOP, FAM120A, FCER2, FCRLA, FMNL3, FNBP1, FPGS, FUS, GANAB, GATAD2A, GCN1, GEMIN4, H2AX, HCFC1, HDAC1, HNRNPL, HNRNPUL1, HPS6, HTT, HUWE1, ICAM1,
IER5, IKZF2, IL21R, ILF3, INCENP, INTS5, IRAK1, IRF4, IRF5, ISY1-RAB43, KCNN4, KDM5C, KHSRP, KLF13, LCP1, LMNB1, LMNB2, LONP1, MAN2B1, MAPKAPK2, MBD2, MCM2, MCM5, MCOLN2, MKNK2,
MOGS, MSC, MSN, MTA2, MYBBP1A, MYH9, MYO1E, MYO1G, MYO9B, NCAPD2, NCKAP1L, NEK6, NFKB1, NFKB2, NFKBIE, NOP14, NOP9, NR3C1, NRROS, NUP153, NUP210, OGFR, PATL1, PAX5, PCNX3,
PES1, PHRF1, PI4K2B, PIEZO1, PIK3AP1, PIK3R6, PIM3, PIP5K1A, PKM, POLG, POLR2A, POM121, PPAN, PPAN-P2RY11, PPIF, PPP6R1, PRPF19, PRPF8, PRRC2A, PTBP1, PTPN1, RAB35, RAB5C, RAPGEF1, RAVER1,
RBM14, RELB, RFTN1, RPTOR, RUNX3, SART1, SDF4, SEC16A, SEC61A1, SEMA7A, SENP3, SEPTIN9, SF1, SLAMF1, SLC43A3, SLC7A1, SMARCD2, SMG5, SND1, SOCS1, SRRT, SRSF2, SUPT6H, SWAP70, SZRD1,
TCF3, TFDP1, TICAM1, TLN1, TNFRSF10B, TNFSF9, TNIP1, TRAF1, TRAF3, TRAPPC10, TRIM25, TRIM28, TRRAP, TSPAN33, TYK2, U2AF2, UBTF, UNC93B1, UPF1, WDFY4, WDR1, WDR81, XAB2, ZC3H12A, ZDHHC5
